Right 3mm asymmetry index 5159 raw
Homo sapiens, Enrichr library UK Biobank GWAS v1

Set type: genes mapped to variants associated with a trait
Resource: https://www.ukbiobank.ac.uk/tag/gwas/

Genes (249):
ACSL3 ADAM22 ADGRL2 ADGRL4 ADRA2A AKR1C2 ANXA10 AP1B1 ARB2A ART5 ASIC2 B4GALT5 BABAM2 BBC3 BCL11A BDKRB2 BHLHE22 BIN3 BMP2 C16orf89 C16orf95 C1R CACNB3 CARD8 CBLL2
CCDC166 CCDC38 CCL18 CCN2 CD47 CDH18 CDH9 CELF2 CELF4 CGNL1 CHD9 CHL1 CITED2 CLEC1B CLINT1 CLIP1 CMAS CNTNAP2 COLGALT2 CPSF2 CRIM1 CRYBA4 CT83 CTNNA2 CTNND1
CUX1 CWC22 CYP51A1 DAOA DAW1 DCAF8L2 DCHS2 DHRS2 DIO3 DIPK2A DMAC1 DMD DNAH11 DOCK4 DSCAM ECRG4 EGFR ELL ENKUR ENOX2 ENTREP2 EPB41L4A EPHA3 EPHA4 EPHX1
ERBB4 EVX1 EXD3 FAM47A FAM9B FARS2 FBXO33 FFAR2 FGD4 FGF13 FOXG1 FSIP2 FXYD6 FZD10 GABPA GADL1 GLRA2 GPR141 GPRC5B GRAMD2B GRIK2 H2BC11 HBS1L HDGFL1 HEMK2
HS3ST4 HTR5A IPO8 IRS1 ITGAE KBTBD2 KCNIP4 KCNJ3 KHDRBS3 KIF13A KIF16B KIRREL3 KLHDC7A LARGE1 LCORL LHFPL2 LPIN1 LRFN5 LRP12 LZTS1 MACC1 MAGEB5 MANEA MAP3K15 MARCHF1
MARCKS MBNL3 MECOM METTL4 MEX3C MID1IP1 MIR646HG MOV10 MSL2 MYO16 MZT1 NEDD4L NEGR1 NEK10 NELL1 NGEF NHS NKTR NSUN3 NT5C1B NYAP2 OLIG2 OTOGL OVCH2 PCED1B
PCLO PDE7B PDK3 PDLIM2 PENK PEX2 PEX5L PHLDB3 PLPP3 PPP2R2B PPP2R3A PPP4R3B PRDM2 PRDX4 PRICKLE1 PRKN PRLR PXDNL PXYLP1 RALA RALYL RASA3 RBFOX1 RBMX RCSD1
RFPL4B RFX3 RGS10 RHPN2 RNF111 RNF114 RNF32-DT ROBO1 RXFP2 S1PR1 SCNN1A SDK1 SEL1L SESN3 SFMBT1 SFXN5 SH2D4A SH3BGRL SH3PXD2B SLAMF1 SLC12A7 SLC17A9 SLC39A10 SLC6A2 SLC8A1
SLCO3A1 SMC2 SORCS1 SPACA7 SPON2 SSBP3 ST3GAL1 STAG2 STARD8 STK32C SUCLG1 SYTL5 TBC1D22A TBX15 TCF20 TGIF2LX TGM6 TMEM108 TMEM207 TMEM212 TMEM225 TMEM52B TMPRSS15 TPCN2 TPGS2
TRMT9B TRPC6 TRPC7 TRPS1 TSHZ2 TTLL3 TTR UBE2E3 ULK4 UNC5B VEGFD VPS52 VWA2 WAPL WDR75 WWOX WWTR1 ZDHHC9 ZEB2 ZNF347 ZNF385D ZNF440 ZXDA ZXDB
